clathrin-cargo adaptor activity
Xenopus tropicalis, Gene Ontology annotations

Bringing together a cargo protein with clathrin, responsible for the formation of endocytic vesicles.

Identifier: GO:0035615
Synonyms: clathrin adaptor activity; clathrin-associated adaptor activity
Parent terms: is a cargo adaptor activity
Aspect: molecular function
Evidence codes: IBA biological aspect of ancestor; IEA electronic annotation

Genes annotated directly (2):
- ap2a1 (adaptor related protein complex 2 subunit alpha 1): enables, IEA; IBA
- ap2a2 (adaptor related protein complex 2 subunit alpha 2): enables, IEA; IBA

Genes annotated directly: enables, IEA (4):
- ap1s2 (adaptor related protein complex 1 subunit sigma 2)
- ap2s1 (adaptor related protein complex 2 subunit sigma 1)
- ap1s3 (adaptor related protein complex 1 subunit sigma 3)
- ap1s1 (adaptor related protein complex 1 subunit sigma 1)

Genes annotated directly: enables, IBA (11):
- ap1g1 (adaptor related protein complex 1 subunit gamma 1)
- ap1g2 (adaptor related protein complex 1 subunit gamma 2)
- ap1m1 (adaptor related protein complex 1 subunit mu 1)
- ap1m2 (adaptor related protein complex 1 subunit mu 2)
- ap2m1 (adaptor related protein complex 2 subunit mu 1)
- ap3m2 (adaptor related protein complex 3 subunit mu 2)
- ap4m1 (adaptor related protein complex 4 subunit mu 1)
- dab2 (Dab, mitogen-responsive phosphoprotein, homolog 2)
- hip1 (huntingtin interacting protein 1)
- hip1r (huntingtin interacting protein 1 related)
- ston1 (stonin 1)
